viable upon G0 to G1 transition
Schizosaccharomyces pombe, PomBase single-locus phenotype annotations

A cell phenotype in which cells to resume growth normally upon exiting G0 phase.

Identifier: FYPO:0001004
Parent terms: is a viable cell; is a normal phenotype

Genes whose perturbation gives this phenotype (1):
- ksg1 (serine/threonine protein kinase Ksg1): ksg1-12 (unknown, Not assayed or wild type, cell growth assay) PMID:15611161
